Organism: Homo sapiens
Source: Harmonizome dataset HMDB Metabolites of Enzymes
Set type: metabolite
Association: protein-metabolite associations by manual literature curation
Measurement: association by literature curation

Genes (34):
MOGAT2 DGAT1 CPT2 PNPLA4 LPL PNLIPRP1 APOA1 MOGAT3 LIPC APOA5 LIPF CPT1A LIPA P4HB PNLIP CES1 APOC3 MTTP LIPE LIPG CPT1B PNLIPRP2 CEL CD36 MOGAT1
CETP APOE MGLL APOB PNPLA3 APOA4 SLC27A1 PLB1 DGAT2

Gene list: TG(20:2n6/18:0/20:5(5Z,8Z,11Z,14Z,17Z))
Link: http://www.hmdb.ca/metabolites/HMDB53312
